Relations of Homo sapiens SGCD in curated interaction databases, through Pathway Commons

SGCD interacts with ACP2 (IntAct/BioGRID) [PMID 28514442]; ADA (IntAct/BioGRID) [PMID 21988832]; CRYAA (BioGRID) [PMID 24453475]; DAG1 (IntAct) [PMID 30914516]; DNAJB9 (IntAct/BioGRID) [PMID 26186194, 28514442, 33961781]; DTNA (HPRD) [PMID 10767327]; FAM241A (IntAct/BioGRID) [PMID 26186194, 28514442, 33961781]; FAM241B (IntAct/BioGRID) [PMID 26186194, 28514442]; FLNC (IntAct/BioGRID/HPRD) [PMID 10629222, 14506720]; MYC (BioGRID) [PMID 36424410]; SERPINA3 (IntAct/BioGRID) [PMID 23414517]; SGCA (HPRD) [PMID 9864373, 10767327, 10993904]; SGCB (BioGRID/HPRD) [PMID 9864373, 10767327, 10993904, 26186194]; SGCE (HPRD) [PMID 10993904]; SGCG (HPRD) [PMID 9864373, 10767327, 10993904]; SRP9 (IntAct/BioGRID) [PMID 30021884]; SSPN (HPRD) [PMID 10767327].
SGCD is in a complex with DAG1 (IntAct) [PMID 14681455, 19899002, 29068540]; DMD (IntAct) [PMID 14681455, 19899002, 29068540]; DTNA (IntAct) [PMID 14681455, 19899002, 29068540]; DTNB (IntAct) [PMID 14681455, 19899002, 29068540]; SGCA (IntAct/CORUM) [PMID 10189375, 14681455, 19899002, 29068540]; SGCB (IntAct/CORUM) [PMID 10189375, 14681455, 19899002, 29068540]; SGCG (IntAct/CORUM) [PMID 10189375, 14681455, 19899002, 29068540]; SNTA1 (IntAct) [PMID 14681455, 19899002, 29068540]; SNTB1 (IntAct) [PMID 14681455, 19899002, 29068540]; SSPN (IntAct/CORUM) [PMID 10189375, 14681455, 19899002, 29068540]; UTRN (IntAct) [PMID 14681455, 19899002, 29068540].